Organism: Macaca mulatta
Source: Gene Ontology annotations
Aspect: biological process
Evidence codes: IEA electronic annotation

Genes annotated directly (1):
- PCSK2 (proprotein convertase subtilisin/kexin type 2): involved in, IEA

GO term: enkephalin processing
The formation of mature enkephalin, a pentapeptide hormone involved in regulating pain and nociception in the body by proteolytic processing of enkephalin propeptide.
Identifier: GO:0034230
Synonyms: enkephalin formation; peptide enkephalin formation; peptide enkephalin processing
Parent terms: is a peptide hormone processing
